Relations of Homo sapiens FREM3 in curated interaction databases, through Pathway Commons

FREM3 interacts with KRT17 (BioGRID) [PMID 29859926]; PRKD2 (BioGRID) [PMID 30652415].